Gene list: HN
Species: Homo sapiens
Database: Harmonizome dataset GDSC Cell Line Gene Expression Profiles
Description: Oral squamous cell carcinoma cell line. (BRENDA Tissue and Enzyme Source Ontology, BTO_0004589)
Set type: cell line
Association: gene-cell line associations by differential expression of gene across cell lines
Measurement: gene expression by microarray

High expression (308):
PPIF URGCP TTLL12 AURKC RANGAP1 ELF4 MYH9 CTRB2 COLGALT1 YKT6 POLD2 FASTKD4 PPAN KIF3C RAB8A MAPRE1 MMP9 PLXNA1 SH2D3A SSTR4 BID HPS6 ERLIN2 TSKS NEU3
OGDH FXYD5 PAX5 DCTN1 ECSIT LGI2 XRCC6 MOGS NR2F6 PEX10 UBE3C ZNF574 SERPINC1 LIPE TNF PKMYT1 GCDH PITPNB MAP7D1 CETP UBE3B AGO1 SCD5 GPR17 EIF3G
MRPL4 ANKRD53 PPRC1 CDC20 ADRM1 OAT RAPSN CHERP DHX34 SNRPD3 SARS2 NSMF WIZ CKM ACTG2 AKAP8 ARTN SLC2A6 MAPK12 GSK3B ACTN4 TPM3 RER1 SNAPC4 PLEKHF1
TUBB4B ICMT XAB2 TUBA4B FOXL1 ZC3H12A GRM5 ATAD3A MICALL1 GAS6 DPPA4 SNAPC2 ARPC4 MAP1S RBM19 OCEL1 FLII NUDCD3 SLC52A2 NOL9 SRM NRG1 AP1B1 EPHX3 IL27RA
GIP OTUB1 DNAJC11 ADAMTS13 INHBA CCT7 TBC1D22A BRF2 CDH4 PSMD13 NOC2L FCHO1 GNA12 LRTM1 POLR1G SBF1 WNT10B CDR1 GSPT1 NTN1 KIF4A TUBA4A ACTB IRF3 PLPBP
PGLS GARNL3 SREBF2 TNFAIP3 SLC39A4 ASMT FBXL18 PPIL2 PPIA GIPC1 GAS2L1 KLHL21 PICK1 PDE12 CHCHD2 G3BP1 PPP1R14B LTBP2 RDH16 CDX4 MAGEC1 ACTR3 HDGF TACR1 DVL1
RAD23A SLC7A4 UBL4A INTS1 LHX6 SDC4 SOX15 DDX56 ABHD8 CLTB KREMEN2 LGALS7 SLC36A1 MED22 TUSC2 HDHD5 DCTPP1 CAB39 PWP1 CRYGC PSMD2 TEAD3 SCO2 ATXN8OS SGCA
NF2 CAPN10 RUSC2 CLUH MON1B PPARA NCAPH2 ZNF696 KHSRP PCDHB11 CNN1 SUPT5H ABCB8 ILF3 PYY GPR20 CIC PDGFB MCM5 CNOT3 CPSF1 PRRC2A SCGB1D1 BAIAP2L2 CLSPN
HECTD3 RPP30 EXT1 TRMT1 KSR1 IL17RA MYO19 INTS11 FAM32A SMURF2 RALY FJX1 HPR MED25 DNMT1 EHD3 DIAPH1 FARSA AAMP CNN2 UBL5 TXN2 GYS2 MAPKAP1 TBCB
BAG6 CXCL9 HIP1R ECHS1 STAR RRP9 FKBPL MYOZ3 MAP3K14 METRN HNRNPUL1 SRCAP DIABLO HRAS SNRPG DAXX BRD4 EIF2S1 RPP21 ACD NOTCH4 G0S2 CARD10 SOHLH2 ACOT7
TELO2 MRPL2 PIN1 PAK4 TRMT2A PUS7L GET3 LRP3 NPVF KERA SEMA4F PEX14 UBE2D4 MAS1 BCS1L B3GNT4 OR2H2 OCM CYC1 RAX CARM1 MAPK8IP2 STAT3 TSPO SHARPIN
PRKCG CSF2 TCL6 GRIK5 RANBP3 MICB INO80B PDYN OGFOD2 LDLR MT1M ATP2C1 PDLIM7 FXYD1 HS3ST3A1 ABCB9 LIMK2 ACTA1 SIX2 GMEB2 NDST1 H2BC13 CDC45 SLC2A4RG MRPS2
GLTP ZNF408 GPR75 ZC3H3 SPAG11B ZYX KIFC1 NPFFR1

Low expression (208):
ANKRA2, ZRSR2, SPAG7, SERINC1, TRAPPC6A, BBS4, PPA2, ING4, HMGCL, MSL3, GCC2, DNAJC16, SLC30A5, SLC35A1, MEF2A, ACTR6, GAA, PGAP1, GOLPH3L, ZSCAN32, APPBP2, ZNF384, MED13, METAP2, RTF1,
TSNAX, SYF2, RNF103, PIGF, ACAT2, TSPYL1, FBXL14, COMMD10, SRP72, PRPF18, PTPN9, EXOC1, CNOT8, POLR2B, RPGR, TMEM135, RWDD1, DPP8, IMP3, CTSD, CRELD1, ZNF24, SNHG14, TLK1, RPA2,
BPTF, FBXW7, VPS13C, RALGAPA1, HSP90B1, WNK1, GOLGA8B, CEP68, TCEA2, TSPAN3, ANKRD17, PPM1D, FECH, KIF5B, SUPT4H1, CDC40, KHDC4, CCNI, NUDT2, CBR4, TMEM165, LAMTOR3, CPEB3, DHX57, GALK2,
TNFSF4, SLC30A9, NBPF10, CLINT1, DDX5, NECAP1, PQBP1, SEPHS2, PPP4R3B, CRADD, HSF2, RNF111, TIA1, MBIP, PPP1R2, SCYL2, TOB1, PGRMC2, EXOC2, GPATCH2, PRPSAP1, PIKFYVE, BCKDHB, TTC23, EID1,
TAF1, POLG2, SNX4, CCDC47, SDHD, UBE2J1, CENPC, HMG20A, ZKSCAN3, MPDU1, ARL17A, RCBTB1, TACO1, BTBD1, PLP1, RNF19A, RIDA, LONP2, ATP5PD, RAP1GDS1, METTL4, UFL1, PRCP, PRPF39, MOSPD2,
DYNC2LI1, CCS, CLOCK, BCAS3, PCMTD2, CLTC, DTX2P1-UPK3BP1-PMS2P11, ADNP, CCNG1, PLXNC1, PIGB, PECR, ZC3H11A, CAMLG, GABPB1-IT1, FEM1B, LAMTOR2, CHMP1B, DHX40, RARB, SNX5, KIN, CD164, CCDC25, IAPP,
CDYL, CAT, BLTP1, IFT88, EXOC4, EIF4A2, RSBN1, C2CD5, PPIE, AMZ2, FNDC3A, CUL5, GALNT10, UBE3A, CTSO, CREBZF, MARCHF5, SNX1, TTLL3, SNRPB2, F8, ZNF253, RIT1, UBQLN2, ZFYVE16,
DNM3, CNIH1, SDAD1, RPL11, TRIM37, IQCE, EIF2S3, DSTYK, GDF15, ARID5B, DNAJB14, BRCC3, UBE4A, BBS1, SEC22B, TOGARAM1, MRPS35, CASD1, CCNT1, ATG7, TSPYL4, CUL2, STT3A, CHMP5, PIK3C3,
MON2, PLGLA, ZNF184, SEC24B, TANK, NRN1, EGLN1, DDX42
